GO term: TPR domain binding
Species: Mus musculus
Database: Gene Ontology annotations
Description: Binding to a tetratricopeptide repeat (TPR) domain of a protein, the consensus sequence of which is defined by a pattern of small and large hydrophobic amino acids and a structure composed of helices.
Identifier: GO:0030911
Synonyms: tetratricopeptide repeat domain binding
Parent terms: is a protein domain specific binding
Aspect: molecular function
Evidence codes: IEA electronic annotation; ISO sequence orthology; ISS sequence or structural similarity

Genes annotated directly (4):
- Hsp90aa1 (heat shock protein 90, alpha (cytosolic), class A member 1): enables, ISS; IEA; ISO
- Hsp90ab1 (heat shock protein 90 alpha (cytosolic), class B member 1): enables, ISS
- Srp72 (signal recognition particle 72): enables, IEA; ISO
- Stub1 (STIP1 homology and U-Box containing protein 1): enables, IEA; ISO; ISS PMID:10330192

Genes annotated directly: enables, ISO (5):
Pde2a, Pde4a, Rab8b, Trak1, Trak2
